CDT1
Homo sapiens, miEAA, miRTarBase mature

microRNAs (47):
- hsa-miR-1228-3p
- hsa-miR-1271-3p
- hsa-miR-1343-3p
- hsa-miR-186-5p
- hsa-miR-193b-3p
- hsa-miR-1976
- hsa-miR-20a-5p
- hsa-miR-2110
- hsa-miR-23a-5p
- hsa-miR-23b-5p
- hsa-miR-2681-3p
- hsa-miR-3153
- hsa-miR-325
- hsa-miR-377-3p
- hsa-miR-3926
- hsa-miR-4271
- hsa-miR-4279
- hsa-miR-4476
- hsa-miR-4493
- hsa-miR-4667-5p
- hsa-miR-4700-5p
- hsa-miR-4722-3p
- hsa-miR-4725-3p
- hsa-miR-4731-5p
- hsa-miR-4753-5p
- hsa-miR-520g-3p
- hsa-miR-520h
- hsa-miR-550a-3-5p
- hsa-miR-550a-5p
- hsa-miR-550b-2-5p
- hsa-miR-660-3p
- hsa-miR-6727-3p
- hsa-miR-6733-5p
- hsa-miR-6739-5p
- hsa-miR-6742-3p
- hsa-miR-6747-3p
- hsa-miR-6778-3p
- hsa-miR-6780b-5p
- hsa-miR-6783-3p
- hsa-miR-6791-3p
- hsa-miR-6829-3p
- hsa-miR-6836-3p
- hsa-miR-6852-5p
- hsa-miR-6876-5p
- hsa-miR-8089
- hsa-miR-939-3p
- hsa-miR-96-3p
